Organism: Mus musculus
Source: Rat Genome Database disease ontology annotations
Evidence codes: IMP mutant phenotype; ISO sequence orthology

Genes annotated directly (9):
- Insr (insulin receptor): IMP PMID:15254588
- Kcnj11 (potassium inwardly rectifying channel, subfamily J, member 11): ISO from ClinVar PMID:17021801
- Serpina7 (serine (or cysteine) peptidase inhibitor, clade A (alpha-1 antiproteinase, antitrypsin), member 7): ISO PMID:6768790
- Aqp2 (aquaporin 2): ISO PMID:12021537
- Hnf4a (hepatic nuclear factor 4, alpha): ISO from ClinVar PMID:10768098
- Ins2 (insulin II): ISO from CTD PMID:11430560
- Pdx1 (pancreatic and duodenal homeobox 1): ISO from ClinVar PMID:25741868
- Mefv (Mediterranean fever): ISO from ClinVar PMID:10090880
- Pax4 (paired box 4): ISO from ClinVar PMID:17576681 | susceptibility, ISO from OMIM

Disease: diabetic ketoacidosis
A metabolic acidosis that is characterized by the shift of acid-base status of the body toward the acid side accompanied by the accumulation of ketone bodies in body tissues and fluids, resulting from uncontrolled diabetes mellitus.
Identifier: DOID:1837
Synonyms: diabetic acidosis; diabetic ketoacidoses; diabetic ketoses; diabetic ketosis; ketosis-prone diabetes mellitus; KPD
Parent terms: is a metabolic acidosis; is a Diabetes Complications; is a Ketosis
